Phenotype: decreased cell population growth on serine nitrogen source (part 1 of 2)
Species: Schizosaccharomyces pombe
Database: PomBase single-locus phenotype annotations
Description: A vegetative cell population phenotype in which cell growth is decreased relative to normal in a medium containing serine as the nitrogen source.
Identifier: FYPO:0007562
Synonyms: decreased vegetative cell growth on serine nitrogen source; reduced cell population growth on serine nitrogen source
Parent terms: is a decreased vegetative cell population growth

Genes whose perturbation gives this phenotype (541):
- abo1: abo1delta (deletion, cell growth assay) PMID:37787768
- act1: cps8-188 (amino_acid_mutation, Not assayed or wild type, cell growth assay) PMID:32313168
- ade5: ade5delta (deletion, cell growth assay) PMID:37787768
- aga1: aga1delta (deletion, cell growth assay) PMID:37787768
- agl1: agl1delta (deletion, cell growth assay) PMID:37787768
- ago1: ago1delta (deletion, cell growth assay) PMID:37787768
- aha1: aha1delta (deletion, cell growth assay) PMID:37787768
- aim21: aim21delta (deletion, cell growth assay) PMID:37787768
- aim22: aim22delta (deletion, cell growth assay) PMID:37787768
- ale1: ale1delta (deletion, cell growth assay) PMID:37787768
- alg3: alg3delta (deletion, cell growth assay) PMID:37787768
- alg8: alg8delta (deletion, cell growth assay) PMID:37787768
- alm1: alm1delta (deletion, cell growth assay) PMID:37787768
- alp7: alp7delta (deletion, cell growth assay) PMID:37787768
- amt2: amt2delta (deletion, cell growth assay) PMID:37787768
- apm4: apm4delta (deletion, cell growth assay) PMID:37787768
- arg1: arg1delta (deletion, cell growth assay) PMID:37787768
- arg11: arg11delta (deletion, cell growth assay) PMID:37787768
- arg12: arg12delta (deletion, cell growth assay) PMID:37787768
- arg4: arg4delta (deletion, cell growth assay) PMID:37787768
- arg6: arg6delta (deletion, cell growth assay) PMID:37787768
- arp42: arp42delta (deletion, cell growth assay) PMID:37787768
- arp5: arp5delta (deletion, cell growth assay) PMID:37787768
- arp6: arp6delta (deletion, cell growth assay) PMID:37787768
- arv1: arv1delta (deletion, cell growth assay) PMID:37787768
- atf1: atf1delta (deletion, cell growth assay) PMID:37787768
- atg1: atg1delta (deletion, cell growth assay) PMID:37787768
- atg101: atg101delta (deletion, cell growth assay) PMID:37787768
- atg16: atg16delta (deletion, cell growth assay) PMID:37787768
- atg1802: atg1802delta (deletion, cell growth assay) PMID:37787768
- atg1803: atg1803delta (deletion, cell growth assay) PMID:37787768
- atg3 (autophagy-associated protein Atg3): atg3delta (deletion, cell growth assay) PMID:37787768
- atg4: atg4delta (deletion, cell growth assay) PMID:37787768
- atg8: atg8delta (deletion, cell growth assay) PMID:37787768
- ath1: ath1delta (deletion, cell growth assay) PMID:37787768
- atp10: atp10delta (deletion, cell growth assay) PMID:37787768
- atp11: atp11delta (deletion, cell growth assay) PMID:37787768
- atp19: atp19delta (deletion, cell growth assay) PMID:37787768
- atp20 (F0-ATPase subunit G): atp20delta (deletion, cell growth assay) PMID:37787768
- atp7: atp7delta (deletion, cell growth assay) PMID:37787768
- bdc1: bdc1delta (deletion, cell growth assay) PMID:37787768
- bmt2: bmt2delta (deletion, cell growth assay) PMID:37787768
- bsd1: bsd1delta (deletion, cell growth assay) PMID:37787768
- bst1: bst1delta (deletion, cell growth assay) PMID:37787768
- caf1: caf1delta (deletion, cell growth assay) PMID:37787768
- cbp1: cbp1delta (deletion, cell growth assay) PMID:37787768
- cbp3: cbp3delta (deletion, cell growth assay) PMID:37787768
- cbs2: cbs2delta (deletion, cell growth assay) PMID:37787768
- ccq1: ccq1delta (deletion, cell growth assay) PMID:37787768
- cdb4: cdb4delta (deletion, cell growth assay) PMID:37787768
- cdm1 (DNA polymerase delta subunit Cdm1): cdm1delta (deletion, cell growth assay) PMID:37787768
- cgs2 (dual-specifity cAMP/cGMP phosphodiesterase Cgs2): cgs2delta (deletion, cell growth assay) PMID:37787768
- chl1: chl1delta (deletion, cell growth assay) PMID:37787768
- chp2: chp2delta (deletion, cell growth assay) PMID:37787768
- cki2: cki2delta (deletion, cell growth assay) PMID:37787768
- clg1 (cyclin Clg1): clg1delta (deletion, cell growth assay) PMID:37787768
- clp1: clp1delta (deletion, cell growth assay) PMID:37787768
- cmc2 (cytochrome c oxidase biogenesis protein cmc2): cmc1delta (deletion, cell growth assay) PMID:37787768
- coa1: coa1delta (deletion, cell growth assay) PMID:37787768
- coa3: coa3delta (deletion, cell growth assay) PMID:37787768
- coa4: coa4delta (deletion, cell growth assay) PMID:37787768
- coa5: coa5delta (deletion, cell growth assay) PMID:37787768
- coa6: coa6delta (deletion, cell growth assay) PMID:37787768
- coq4: coq4delta (deletion, cell growth assay) PMID:37787768
- coq6: coq6delta (deletion, cell growth assay) PMID:37787768
- cox12: cox12delta (deletion, cell growth assay) PMID:37787768
- cox13: cox13delta (deletion, cell growth assay) PMID:37787768
- cox20: cox20delta (deletion, cell growth assay) PMID:37787768
- cox5: cox5delta (deletion, cell growth assay) PMID:37787768
- csc4: csc4delta (deletion, cell growth assay) PMID:37787768
- css1: css1delta (deletion, cell growth assay) PMID:37787768
- csx1: csx1delta (deletion, cell growth assay) PMID:37787768
- ctf1: ctf1delta (deletion, cell growth assay) PMID:37787768
- cti6: cti6delta (deletion, cell growth assay) PMID:37787768
- ctl1: ctl1delta (deletion, cell growth assay) PMID:37787768
- ctr1: ctr1delta (deletion, cell growth assay) PMID:37787768
- ctr4: ctr4delta (deletion, cell growth assay) PMID:37787768
- ctr6: ctr6delta (deletion, cell growth assay) PMID:37787768
- ctu1: ctu1delta (deletion, cell growth assay) PMID:37787768
- cue1: cue1delta (deletion, cell growth assay) PMID:37787768
- cuf1: cuf1delta (deletion, cell growth assay) PMID:37787768
- cwf29: cwf29delta (deletion, cell growth assay) PMID:37787768
- cyc1: cyc1delta (deletion, cell growth assay) PMID:37787768
- cyc3: cyc3delta (deletion, cell growth assay) PMID:37787768
- cyr1: cyr1delta (deletion, cell growth assay) PMID:37787768
- cyt2: cyt2delta (deletion, cell growth assay) PMID:37787768
- dak2: dak2delta (deletion, cell growth assay) PMID:37787768
- dal2: dal2delta (deletion, cell growth assay) PMID:37787768
- dal81: dal81delta (deletion, cell growth assay) PMID:37787768
- dbl3: dbl3delta (deletion, cell growth assay) PMID:37787768
- dbr1 (RNA lariat debranching enzyme Dbr1): dbr1delta (deletion, cell growth assay) PMID:37787768
- def1: def1delta (deletion, cell growth assay) PMID:37787768
- deg1: deg1delta (deletion, cell growth assay) PMID:37787768
- dia4: dia4delta (deletion, cell growth assay) PMID:37787768
- dip5: dip5delta (deletion, cell growth assay) PMID:37787768
- dis2: dis2delta (deletion, cell growth assay) PMID:37787768
- dis32 (3'-5'-exoribonuclease Dis32): dis32delta (deletion, cell growth assay) PMID:37787768
- dnt1: dnt1delta (deletion, cell growth assay) PMID:37787768
- dpc13: dpc13delta (deletion, cell growth assay) PMID:37787768
- dph4: dph4delta (deletion, cell growth assay) PMID:37787768
- dph5: dph5delta (deletion, cell growth assay) PMID:37787768
- dph6: dph6delta (deletion, cell growth assay) PMID:37787768
- dri1: dri1delta (deletion, cell growth assay) PMID:37787768
- dss1: dss1delta (deletion, cell growth assay) PMID:37787768
- duc2: duc2delta (deletion, cell growth assay) PMID:37787768
- eaf7 (NuA4 histone acetyltransferase complex subunit Eaf7): eaf7delta (deletion, cell growth assay) PMID:37787768
- ecl3: ecl3delta (deletion, cell growth assay) PMID:37787768
- ecm33: ecm33delta (deletion, cell growth assay) PMID:37787768
- efr3: efr3delta (deletion, cell growth assay) PMID:37787768
- egd2: egd2delta (deletion, cell growth assay) PMID:37787768
- ell1: ell1delta (deletion, cell growth assay) PMID:37787768
- elp5: elp5delta (deletion, cell growth assay) PMID:37787768
- emc6: emc6delta (deletion, cell growth assay) PMID:37787768
- emi5: sdh5delta (deletion, cell growth assay) PMID:37787768
- erd2: erd2delta (deletion, cell growth assay) PMID:37787768
- erf2: erf2delta (deletion, cell growth assay) PMID:37787768
- erg28: erg28delta (deletion, cell growth assay) PMID:37787768
- etr1 (enoyl-acyl-carrier-protein reductase etr1): etr1delta (deletion, cell growth assay) PMID:37787768
- exo5: exo5delta (deletion, cell growth assay) PMID:37787768
- exo70 (exocyst complex subunit Exo70): exo70delta (deletion, cell growth assay) PMID:37787768
- fep1: fep1delta (deletion, cell growth assay) PMID:37787768
- fex2: fex2delta (deletion, cell growth assay) PMID:37787768
- fft3: fft3delta (deletion, cell growth assay) PMID:37787768
- fhn1: fhn1delta (deletion, cell growth assay) PMID:37787768
- fil1: fil1delta (deletion, cell growth assay) PMID:37787768
- fit1: fit1delta (deletion, cell growth assay) PMID:37787768
- fkh1: fkh1delta (deletion, cell growth assay) PMID:37787768
- fma1: fma1delta (deletion, cell growth assay) PMID:37787768
- fmc1: fmc1delta (deletion, cell growth assay) PMID:37787768
- fmp40: sel0delta (deletion, cell growth assay) PMID:37787768
- fmt1: fmt1delta (deletion, cell growth assay) PMID:37787768
- fpb26: fbp26delta (deletion, cell growth assay) PMID:37787768
- fra3: fra3delta (deletion, cell growth assay) PMID:37787768
- fsf1: fsf1delta (deletion, cell growth assay) PMID:37787768
- fsh2: fsh2delta (deletion, cell growth assay) PMID:37787768
- fsv1: fsv1delta (deletion, cell growth assay) PMID:37787768
- gar2: gar2delta (deletion, cell growth assay) PMID:37787768
- gcn1: gcn1delta (deletion, cell growth assay) PMID:37787768
- gcv1: gcv1delta (deletion, cell growth assay) PMID:37787768
- gef3: gef3delta (deletion, cell growth assay) PMID:37787768
- gep3: gep3delta (deletion, cell growth assay) PMID:37787768
- ght8: ght8delta (deletion, cell growth assay) PMID:37787768
- gid2 (ubiquitin-protein ligase E3): gid2delta (deletion, cell growth assay) PMID:37787768
- git1: git1delta (deletion, cell growth assay) PMID:37787768
- git11: git11delta (deletion, cell growth assay) PMID:37787768
- git3: git3delta (deletion, cell growth assay) PMID:37787768
- git5: git5delta (deletion, cell growth assay) PMID:37787768
- glc8: glc8delta (deletion, cell growth assay) PMID:37787768
- gma12 (Golgi alpha-1,2-galactosyltransferase Gma12): gma12delta (deletion, cell growth assay) PMID:37787768
- gnr1: gnr1delta (deletion, cell growth assay) PMID:37787768
- gpa2: gpa2delta (deletion, cell growth assay) PMID:37787768
- gpd1: gpd1delta (deletion, cell growth assay) PMID:37787768
- gpl1: gpl1delta (deletion, cell growth assay) PMID:37787768
- gpp74: gpp74delta (deletion, cell growth assay) PMID:37787768
- gsf1: gsf1delta (deletion, cell growth assay) PMID:37787768
- gsf2: gsf2delta (deletion, cell growth assay) PMID:37787768
- gst2: gst2delta (deletion, cell growth assay) PMID:37787768
- hel2: rqt1delta (deletion, cell growth assay) PMID:37787768
- hgh1: hgh1delta (deletion, cell growth assay) PMID:37787768
- hhp2: hhp2delta (deletion, cell growth assay) PMID:37787768
- hht3: hht3delta (deletion, cell growth assay) PMID:37787768
- his5: his5delta (deletion, cell growth assay) PMID:37787768
- hit1: hit1delta (deletion, cell growth assay) PMID:37787768
- hmt2: hmt2delta (deletion, cell growth assay) PMID:37787768
- hob1: hob1delta (deletion, cell growth assay) PMID:37787768
- hom6 (homoserine dehydrogenase): hom6delta (deletion, cell growth assay) PMID:37787768
- hos2: hos2delta (deletion, cell growth assay) PMID:37787768
- hpt1: hpt1delta (deletion, cell growth assay) PMID:37787768
- hrd1 (synviolin family ubiquitin-protein ligase Hrd1): hrd1delta (deletion, cell growth assay) PMID:37787768
- hri2: hri2delta (deletion, cell growth assay) PMID:37787768
- hrp3: hrp3delta (deletion, cell growth assay) PMID:37787768
- hsp3101: hsp3101delta (deletion, cell growth assay) PMID:37787768
- hva22: hva22delta (deletion, cell growth assay) PMID:37787768
- hxk1: hxk1delta (deletion, cell growth assay) PMID:37787768
- icp55: icp55delta (deletion, cell growth assay) PMID:37787768
- idn1: idn1delta (deletion, cell growth assay) PMID:37787768
- ilv1: ilv1delta (deletion, cell growth assay) PMID:37787768
- img2: img2delta (deletion, cell growth assay) PMID:37787768
- imt1: imt1delta (deletion, cell growth assay) PMID:37787768
- inv1: inv1delta (deletion, cell growth assay) PMID:37787768
- ipk1 (inositol 1,3,4,5,6-pentakisphosphate (IP5) kinase): ipk1delta (deletion, cell growth assay) PMID:37787768
- isp6: isp6delta (deletion, cell growth assay) PMID:37787768
- isp7: isp7delta (deletion, cell growth assay) PMID:37787768
- itr1: itr1delta (deletion, cell growth assay) PMID:37787768
- kap111: kap111delta (deletion, cell growth assay) PMID:37787768
- kap113: kap113delta (deletion, cell growth assay) PMID:37787768
- ker1: ker1delta (deletion, cell growth assay) PMID:37787768
- kin1: kin1delta (deletion, cell growth assay) PMID:37787768
- knk1: knk1delta (deletion, cell growth assay) PMID:37787768
- ksp1: ksp1delta (deletion, cell growth assay) PMID:37787768
- lam2: lam2delta (deletion, cell growth assay) PMID:37787768
- leu1: leu1delta (deletion, cell growth assay) PMID:37787768
- lin1: lin1delta (deletion, cell growth assay) PMID:37787768
- lmb1: lmb1delta (deletion, cell growth assay) PMID:37787768
- lon1: lon1delta (deletion, cell growth assay) PMID:37787768
- lsb4: lsb4delta (deletion, cell growth assay) PMID:37787768
- ltv1: ltv1delta (deletion, cell growth assay) PMID:37787768
- lys3: lys3delta (deletion, cell growth assay) PMID:37787768
- mag2: mag2delta (deletion, cell growth assay) PMID:37787768
- mal1: mal1delta (deletion, cell growth assay) PMID:37787768
- map3 (pheromone M-factor receptor Map3): map3delta (deletion, cell growth assay) PMID:37787768
- mbx1: mbx1delta (deletion, cell growth assay) PMID:37787768
- mbx2: mbx2delta (deletion, cell growth assay) PMID:37787768
- mcs4: mcs4delta (deletion, cell growth assay) PMID:37787768
- med6: med6delta (deletion, cell growth assay) PMID:37787768
- mef2: gfm2delta (deletion, cell growth assay) PMID:37787768
- mei3: mei3delta (deletion, cell growth assay) PMID:37787768
- met6: met6delta (deletion, cell growth assay) PMID:37787768
- meu23 (protein meu23): meu23delta (deletion, cell growth assay) PMID:37787768
- meu31: meu31delta (deletion, cell growth assay) PMID:37787768
- meu34: meu34delta (deletion, cell growth assay) PMID:37787768
- meu7: meu7delta (deletion, cell growth assay) PMID:37787768
- mic10: mic10delta (deletion, cell growth assay) PMID:37787768
- mic19: mic19delta (deletion, cell growth assay) PMID:37787768
- mic26: mic26delta (deletion, cell growth assay) PMID:37787768
- mic60: mic60delta (deletion, cell growth assay) PMID:37787768
- mid1: mid1delta (deletion, cell growth assay) PMID:37787768
- mkt1 (post-transcriptional RNA stability regulator Mkt1): mkt1delta (deletion, cell growth assay) PMID:37787768
- mmb1: mmb1delta (deletion, cell growth assay) PMID:37787768
- mmp1: mmp1delta (deletion, cell growth assay) PMID:37787768
- mmp2 (endopeptidase catalytic subunit): mmp2delta (deletion, cell growth assay) PMID:37787768
- mms1: mms1delta (deletion, cell growth assay) PMID:37787768
- mnh1: mnh1delta (deletion, cell growth assay) PMID:37787768
- moc3: moc3delta (deletion, cell growth assay) PMID:37787768
- mpf1: mpf1delta (deletion, cell growth assay) PMID:37787768
- mpg2: mpg2delta (deletion, cell growth assay) PMID:37787768
- mrpl39: mrpl39delta (deletion, cell growth assay) PMID:37787768
- mrpl50: mrpl50delta (deletion, cell growth assay) PMID:37787768
- mrs2: mrs2delta (deletion, cell growth assay) PMID:37787768
- mrs3: mrs3delta (deletion, cell growth assay) PMID:37787768
- mrx21: mrx21delta (deletion, cell growth assay) PMID:37787768
- msc1: msc1delta (deletion, cell growth assay) PMID:37787768
- msd1: msd1delta (deletion, cell growth assay) PMID:37787768
- mss1: mss1delta (deletion, cell growth assay) PMID:37787768
- mss116: mss116delta (deletion, cell growth assay) PMID:37787768
- mtd1: mtd1delta (deletion, cell growth assay) PMID:37787768
- mtg1: mtg1delta (deletion, cell growth assay) PMID:37787768
- mtq2 (eRF1 methyltransferase Mtq2): mtq2delta (deletion, cell growth assay) PMID:37787768
- mug15 (protein mug15): mug15delta (deletion, cell growth assay) PMID:37787768
- mug150: mug150delta (deletion, cell growth assay) PMID:37787768
- mug24: mug24delta (deletion, cell growth assay) PMID:37787768
- mug57: mug57delta (deletion, cell growth assay) PMID:37787768
- mug58: mug58delta (deletion, cell growth assay) PMID:37787768
- mug62: mug62delta (deletion, cell growth assay) PMID:37787768
- mug68: mug68delta (deletion, cell growth assay) PMID:37787768
- mug70: mug70delta (deletion, cell growth assay) PMID:37787768
- mug98: mug98delta (deletion, cell growth assay) PMID:37787768
- mus7: mus7delta (deletion, cell growth assay) PMID:37787768
- mus81: mus81delta (deletion, cell growth assay) PMID:37787768
- myp2: myp2delta (deletion, cell growth assay) PMID:37787768
- naa20: naa20delta (deletion, cell growth assay) PMID:37787768
- naa30: naa30delta (deletion, cell growth assay) PMID:37787768
- naa35: naa35delta (deletion, cell growth assay) PMID:37787768
- naa38 (putative NatC N-acetyltransferase non-catalytic subunit Naa38): naa38delta (deletion, cell growth assay) PMID:37787768
- nab2: nab2delta (deletion, cell growth assay) PMID:37787768
- nap1: nap1delta (deletion, cell growth assay) PMID:37787768
- nas2: nas2delta (deletion, cell growth assay) PMID:37787768
- neo1: neo1delta (deletion, cell growth assay) PMID:37787768
- nep2: nep2delta (deletion, cell growth assay) PMID:37787768
- new15: new15delta (deletion, cell growth assay) PMID:37787768
- ngg1: ngg1delta (deletion, cell growth assay) PMID:37787768
- nif1: nif1delta (deletion, cell growth assay) PMID:37787768
- nop52: nop52delta (deletion, cell growth assay) PMID:37787768
- not2: not2delta (deletion, cell growth assay) PMID:37787768
- npc2: npc2delta (deletion, cell growth assay) PMID:37787768
- npp106 (nucleoporin Npp106): npp106delta (deletion, cell growth assay) PMID:37787768
- npr2: npr2delta (deletion, cell growth assay) PMID:37787768
- nrk1: nrk1delta (deletion, cell growth assay) PMID:37787768
- nts1: nts1delta (deletion, cell growth assay) PMID:37787768
- nvj2: nvj2delta (deletion, cell growth assay) PMID:37787768
- oca2 (serine/threonine protein kinase Oca2): oca2delta (deletion, cell growth assay) PMID:37787768
- oca8: oca8delta (deletion, cell growth assay) PMID:37787768
- oga1: oga1delta (deletion, cell growth assay) PMID:37787768
- ogm1: ogm1delta (deletion, cell growth assay) PMID:37787768
- ogm4: ogm4delta (deletion, cell growth assay) PMID:37787768
- osh41: osh41delta (deletion, cell growth assay) PMID:37787768
- otg1: otg1delta (deletion, cell growth assay) PMID:37787768
- pabp: pabpdelta (deletion, cell growth assay) PMID:37787768
- pac3 (proteasome assembly chaperone Pac3): pac3delta (deletion, cell growth assay) PMID:37787768
- pac4: pac4delta (deletion, cell growth assay) PMID:37787768
- pan3: pan3delta (deletion, cell growth assay) PMID:37787768
- pan5: pan5delta (deletion, cell growth assay) PMID:37787768
